Complement C3 messenger RNA (C3 mRNA)
Therapeutic Target Database, clinical trial target

Gene: C3
Synonyms: C3 and PZP-like alpha-2-macroglobulin domain-containing protein 1 (mRNA)
Class: mRNA target
Function: C3 plays a central role in the activation of the complement system. Its processing by C3 convertase is the central reaction in both classical and alternative complement pathways. After activation C3b can bind covalently, via its reactive thioester, to cell surface carbohydrates or immune aggregates.; Derived from proteolytic degradation of complement C3, C3a anaphylatoxin is a mediator of local inflammatory process. In chronic inflammation, acts as a chemoattractant for neutrophils (By similarity). It induces the contraction of smooth muscle, increases vascular permeability and causes histamine release from mast cells and basophilic leukocytes. {ECO:0000250}.; [C3-beta-c]: Acts as a chemoattractant for neutrophils in chronic inflammation. {ECO:0000250}.; [Acylation stimulating protein]: Adipogenic hormone that stimulates triglyceride (TG) synthesis and glucose transport in adipocytes, regulating fat storage and playing a role in postprandial TG clearance. Appears to stimulate TG synthesis via activation of the PLC, MAPK and AKT signaling pathways. Ligand for C5AR2. Promotes the phosphorylation, ARRB2-mediated internalization and recycling of C5AR2 (PubMed:8376604, PubMed:2909530, PubMed:9059512, PubMed:10432298, PubMed:15833747, PubMed:16333141, PubMed:19615750). {ECO:0000269|PubMed:10432298, ECO:0000269|PubMed:15833747, ECO:0000269|PubMed:16333141, ECO:0000269|PubMed:19615750, ECO:0000269|PubMed:2909530, ECO:0000269|PubMed:8376604, ECO:0000269|PubMed:9059512}.

Drugs by highest clinical status
Phase 1: ALXN2030
